Organism: Mus musculus
Source: Alliance of Genome Resources disease annotations
Evidence codes: IEA electronic annotation; TAS traceable author statement

Associated genes (1):
- Fig4 (FIG4 phosphoinositide 5-phosphatase): implicated, TAS (Fig4<plt1>) PMID:23623387 | implicated via orthology, IEA based on FIG4 (Hsa), FIG4 (Sce)

Disease: Yunis-Varon syndrome
A syndrome characterized by skeletal defects, including cleidocranial dysplasia and digital anomalies, and severe neurologic involvement with neuronal loss. Enlarged cytoplasmic vacuoles are found in neurons, muscle, and cartilage. It is usually lethal in infancy and has material basis in homozygous or compound heterozygous mutation in the FIG4 gene on chromosome 6q21.
Identifier: DOID:0060589
Synonyms: cleidocranial dysplasia-micrognathia-absent thumbs syndrome; cleidocranial dysplasia with micrognathia, absent thumbs, and distal aphalangia; YVS
Parent terms: is a autosomal recessive disease; is a cleidocranial dysplasia; is a ectodermal dysplasia; is a syndrome; is a Micrognathism; is a Congenital Limb Deformities
